# primary localized cutaneous amyloidosis 1

Organism: Xenopus laevis
Source: Alliance of Genome Resources disease annotations
Evidence codes: IEA electronic annotation

A primary cutaneous amyloidosis that has material basis in heterozygous mutation in the gene encoding oncostatin M receptor-beta (OSMR) on chromosome 5p13.

Associated genes (2):
- osmr.L (oncostatin M receptor L homeolog): implicated via orthology, IEA based on OSMR (Hsa)
- osmr.S (oncostatin M receptor S homeolog): implicated via orthology, IEA based on OSMR (Hsa)

Identifier: DOID:0080930
Synonyms: familial primary localized cutaneous amyloidosis-1; OSMR-RELATED CONDITION; PCA1; PLCA1; primary cutaneous amyloidosis 1
Parent terms: is a primary cutaneous amyloidosis
